Organism: Homo sapiens
Source: ChEA3 tissue library, lung
Content: genes co-expressed with the factor in samples of this tissue

Co-expressed genes (300):
FOXR1, CHCHD3P3, LL22NC03-88E1.17, RP11-89K18.1, RP11-170L3.2, RP11-278L15.7, CTB-186H2.2, GPR137B, DYNLL1P4, DUXAP4, RP11-195C7.3, OR4K11P, UBBP5, RP5-891H21.5, RLN3, OR2L5, PTGER4, TRHR, TBX15, VSIG4, AC006499.7, ITM2BP1, SLC31A2, AC008155.2, DASS-312M4.10,
USP32P3, ALOX5AP, RP4-631H13.5, NDUFA3P2, CD53, KCNA3, MOGAT1, ELMO2, RP11-40G16.1, MTND5P16, NARS1P2, SLA, GAPDHP14, HERC2P10, RP11-435P24.2, PIK3IP1, CEACAM21, SARAF, OASL, RPSAP23, IL10RA, CDC42SE2, PKMP1, MTND1P9, FDPSP1,
KRASP1, HSPA1L, RP11-777B9.4, SNRPCP16, TSC22D3, GPA33, SELPLG, ELF1, ZNF394, AC107083.1, P2RY10, PIK3R5, LTA, RP11-325L12.5, RHBDD2, DCSTAMP, MTND1P22, PRDM1, STAT5A, CCDC144CP, FIG4, LCP1, KRAS, ABI1, ARID5A,
CCNH, RORA, HCLS1, CRIPTOP6, CD300C, DPEP2, PIK3CG, SNX6P1, CD72, GPBAR1, CORO7, BTG1, RP11-465I4.3, PRKCQ, RP11-420K10.1, MYO1G, SMAP2, ZDHHC20P1, FBXO42, ARHGEF3, STX11, SNX20, ABCG1, TRIM34, TPP1,
ITGB2, NENFP1, IRF5, HERPUD2, ACTG1P21, LAPTM5, ARMC8, IQGAP2, TIPE2, DOK2, CTLA4, CPA6, RASGRP1, MYD88, RP11-108K3.5, STK10, TRAJ23, AC006116.13, KLHL28, CYTIP, DUSP1, ZBTB1, PTPN6, SYTL3, RP11-494K3.2,
RNF166, CYP11A1, TRAV18, RNF149, MCUB, RP11-329A14.2, TNFRSF1B, ZBTB14, PLBD1, OSTF1, YPEL5, RASSF5, ITM2A, NLRC4, FGR, CSGALNACT2, FKBP5, RBPJP5, AGTPBP1, IRF8, LRRC8C, GCHFR, ARHGDIB, ARHGAP25, TBX21,
TOPORS, MMP19, DAZAP2, STH, RP11-349F21.1, FPR2, TMEM131L, FCF1P4, RNF139, MRPL53P1, IKZF1, PARP8, FTH1P5, FOXN2, SIRPB1, ATP5F1BP1, RBPJP7, MFNG, PGAM1P2, POTEKP, TNFSF8, ORAI1, PRKCH, FLVCR2, DUSP2,
RBP4, GNA13, RAB8B, NDUFAF4P4, TRPV2, WARS2, LPAR2, FAM89A, PAICSP2, SKAP1, FYN, HLA-C, KCNA10, DUSP10, IKZF5, ELMO1, RASSF1, RP11-325P15.2, RNF13, LAIR1, ADGRE5, PNRC1, GPD1, CD5, SNX10,
C1orf162, GAB3, SH2D2A, AC108039.1, CD101, PPM1B, DPP3P1, RP11-466J24.1, ADIPOR1, TREX1, SIGLEC9, GNG2, STK17A, C3AR1, PTPN22, NCF4, GLIPR2, PPP3CC, MS4A4A, RP11-383F6.1, C1QB, RPS4XP6, CTBS, FABP4, EVI2A,
RP11-759L5.2, LA16C-3G11.7, CAPG, FOXO1, CXCL16, MAPRE2, LRRC3C, FRG1, SLAMF1, BAK1, CCSER2, PRUNE1P1, WIPF1, THEMIS2, TBXAS1, GABPB1, TANK, RPS6KA1, RANP3, SNAI3, KLF6, DENND1C, HMGB1P9, OLR1, RP5-837J1.1,
SNAPC5P1, B3GALT4, STXBP2, FCGR3A, TRAJ4, RP11-543E8.2, SASH3, AC003080.4, NFATC2, IL2RG, SIAH2, DOCK2, PLCL2, IFI30, CYTH1, RUNX3, CCRL2, ITPRIPL1, BIN2, FAR2, FBP1, UQCRHP2, AC125232.1, AC017079.3, ZNF697,
S1PR4, CD86, PTPRC, MORC3, RHOH, IPCEF1, GPR108, CTD-2535L24.2, NCR3, GMIP, MARCO, TRAJ31, CD247, RP11-554D14.4, FBXO7, GTF2B, GUSB, RP11-216P6.2, RIOK3, ARL6IP1P1, GRN, MARK2P8, CD177P1, PRSS36, RPS15AP25

Transcription factor: ZFP57 (ZFP57 zinc finger protein)
